Organism: Drosophila melanogaster
Source: Gene Ontology annotations
Aspect: molecular function
Evidence codes: IDA direct assay

Genes annotated directly (1):
- Blm (Bloom syndrome helicase): enables, IDA PMID:17272294

Further genes annotated to more specific terms (2):
- Marcal1 (Marcal1)
- RecQ4 (RecQ4 helicase)

GO term: DNA/DNA annealing activity
An activity that facilitates the formation of a complementary double-stranded DNA molecule.
Identifier: GO:1990814
Synonyms: DNA reannealing activity
Parent terms: is a single-stranded DNA binding; is a catalytic activity, acting on DNA; is a annealing activity
Child terms with annotated genes: ATP-dependent DNA/DNA annealing activity (2)
